# Macrophage, Adipose tissue

Organism: Homo sapiens
Source: CellMarker 2.0
Tissue: Adipose tissue
Condition: normal

Marker genes (6):
- MRC1 (mannose receptor C-type 1): reported as CD206; experiment (PMID 20531347)
- CD14 (CD14 molecule): experiment (PMID 15671098, 20531347)
- FCGR2A (Fc gamma receptor IIa): reported as CD32; experiment (PMID 29502100)
- PTPRC (protein tyrosine phosphatase receptor type C): reported as CD45; experiment (PMID 20531347)
- CD68 (CD68 molecule): experiment (PMID 15671098)
- FCGR3A (Fc gamma receptor IIIa): reported as CD16; experiment (PMID 29502100)

Cell Ontology: CL:0000235
Papers: Monocyte chemoattractant protein-1 release is higher in visceral than subcutaneous human adipose tissue (AT): implication of macrophages resident in the AT. The Journal of clinical endocrinology and metabolism 2005 (PMID 15671098) | Dietary intervention-induced weight loss decreases macrophage content in adipose tissue of obese women. International journal of obesity (2005) 2010 (PMID 20531347) | Adipose-Derived Exosomes Exert Proatherogenic Effects by Regulating Macrophage Foam Cell Formation and Polarization. Journal of the American Heart Association 2018 (PMID 29502100)
